# embryonic garland cell

Organism: Drosophila melanogaster
Source: FlyBase phenotype annotations (phenotypic class, or the anatomical structure affected)

Garland cell of the embryo. This cell is mononucleate, fusing with another embryonic garland cell between stages 13 and 16 to generate the binucleate cells seen in the larva (Zhuang et al., 2009).

Genes whose perturbation gives this phenotype (2):
- sns (sticks and stones): sns<XB3> PMID:18971929
- pyd (polychaetoid): pyd<CC> (embryonic stage 16) PMID:31171632; pyd<ex147> (embryonic stage 16) PMID:31171632; pyd<ZU5> PMID:31171632

Identifier: FBbt:00005704
Parent terms: is a garland cell; is a head mesoderm derivative
